# retinitis pigmentosa 28

Organism: Mus musculus
Source: Alliance of Genome Resources disease annotations
Evidence codes: IEA electronic annotation; TAS traceable author statement

A retinitis pigmentosa that has material basis in mutation in the FAM161A gene on chromosome 2p15.

Associated genes (1):
- Fam161a (family with sequence similarity 161, member A): implicated, TAS (Fam161a<Gt(462E7)Cmhd>) PMID:24833722 | implicated via orthology, IEA based on FAM161A (Hsa)

Identifier: DOID:0110365
Synonyms: FAM161A-related condition; FAM161A-RELATED DISORDERS; retinitis pigmentosa type 28; RP28
Parent terms: is a autosomal recessive disease; is a retinitis pigmentosa
